NABUMETONE
Homo sapiens, Harmonizome dataset DGIdb Drug Targets 2026

Link: https://dgidb.org/results?searchType=drug&searchTerms=NABUMETONE
Set type: drug
Association: protein-drug associations by data aggregation and curation
Measurement: association by data aggregation

Genes (8):
PTGS2, RAPGEF4, PTGS1, PTGER2, SMN2, SMN1, CYP2C9, CYP1A2
